Organism: Homo sapiens
Source: Harmonizome dataset HMDB Metabolites of Enzymes
Set type: metabolite
Association: protein-metabolite associations by manual literature curation
Measurement: association by literature curation

Genes (34):
APOA1 APOA4 APOA5 APOB APOC3 APOE CD36 CEL CES1 CETP CPT1A CPT1B CPT2 DGAT1 DGAT2 LIPA LIPC LIPE LIPF LIPG LPL MGLL MOGAT1 MOGAT2 MOGAT3
MTTP P4HB PLB1 PNLIP PNLIPRP1 PNLIPRP2 PNPLA3 PNPLA4 SLC27A1

Set: TG(14:0/18:3(9Z,12Z,15Z)/24:1(15Z))
Link: http://www.hmdb.ca/metabolites/HMDB42765
